Organism: Homo sapiens
Source: ChEA3 tissue library, all tissues
Content: genes co-expressed with the factor in samples of this tissue

Co-expressed genes (300):
FCER2, EBI3, HMX2, PIK3R6, ANGPTL6, CD70, TNFRSF13B, XXBAC-BPG246D15.9, H3P4, H2AC16, H3C13, H2BC12, TNFRSF8, IL21R, SEMA7A, PPAN-P2RY11, TMC5, RP11-490H24.5, CCL22, EIF1P3, RP11-887P2.3, H2AC18, H2AC13, TNFSF9, H3C15,
H3C14, H3C12, F8A2, GPR55, IGHV3OR16-9, H4C9, WNT10A, GCSAM, RP11-330H6.5, CLEC17A, C20orf204, RP11-159H22.1, H3C3, H2BC27P, AICDA, AC002310.17, HLA-DQB1, CD79A, CORO7-PAM16, H3C8, AC141272.1, CR2, IRF4, H3C4, SPN,
ANKRD33B, AC090602.2, HCG4P5, AC136616.2, H2AC14, CHI3L2, H2AC15, H3C10, DUSP2, HLA-H, AK4P1, ZBTB32, KMT5AP1, FNBP1, CD19, GPR15, H2BC17, CDC42P6, AC009065.1, PTK2B, MYO1G, H1-4, CD40, PRMT2IP, CD22,
H3C2, RFTN1, FCRLA, RP1-34B20.21, PPAN, H2AX, HLA-DOA, H2BC18, H3C7, CD80, H2BC4, H2AC8, ST13P19, H2BC9, ANXA6, H3C11, HIC1, HLA-DRB1, NRROS, H4C16, CCR10, EEF1A1P5, H1-2, FSCN1, MAP4K1,
GPR25, IL4I1, PTPN6, PLAAT2, AC111155.1, H2AC7, TNFRSF13C, CSK, H2BC11, CD48, PAX5, H2AC21, TLR7, INCENP, BLK, H1-3, TFEB, IKZF2, MKNK2, H4C14, TLR10, NEK6, NFKBIE, CH507-9B2.1, IRF5,
H2BC15, HLA-DRB3, RAVER1, GSDME, H1-5, H2AC4, POU2AF1, SF3A2, NFKB2, PPP1R16B, H4C11, NUP210, LY75-CD302, PYCR2, TBXT, NUS1P1, MOB3A, H4C5, IER5, AHRR, UBALD2, P2RY10, KIFC1, HLA-DQA1, ATF5,
SYNGR2, H2AC11, CARMIL2, H2BC13, SHISA8, U2AF2, NRG2, MEF2B, THOP1, LY75, LONP1, HMGA1P3, KHSRP, MTA2, TRAF1, IGHM, BAX, COX6A1P2, SAMD10, NCF1, TIFA, EHD4, CARM1, CMTR1, CCDC71,
AK2, CD74, EIF4HP1, ALYREF, CORO1A, SLAMF1, SPIB, HVCN1, PHF19, ASB2, TSPAN33, RUNX3, ATXN2L, HLA-DPB1, KDM4B, RP11-290H9.2, H2AC20, TNFRSF17, TNIP1, BTK, NUP62, B3GNT2, MCOLN2, ENTPD1, SYMPK,
HLA-DRA, REPIN1, PRAG1, GEMIN4, APOBEC3B, ZNF296, RP11-140L24.4, CTD-3222D19.2, PPP6R1, LCP1, HNRNPL, BTLA, TRAF3, DHX37, MSC, MRPL4, IZUMO4, CTSH, DOK1, ZFAT, TRIM6-TRIM34, PPIAP22, PDCD1, MX1, PDLIM1,
ZNF318, GADD45B, CHERP, MCM2, SREBF2, PRMT1, VARS1, ARHGAP17, ABCB10P4, TYK2, CD226, RP11-701I24.1, PIM2, ACTB, LILRB1, ST6GAL1, PRPF19, DUSP5, TBC1D27P, H2AC17, AC009133.22, ADPRH, CYS1, KDM2B, PTBP1,
TCF3, CLECL1, POLD1, UPF1, AC233755.2, CPOX, HPS6, TACC1, TRAP1, SASH3, HNRNPF, BHLHE22, STAT5A, LMNB1, FDXR, MYBBP1A, HASPIN, PCBP1, MYO9B, HTT, NOP14, EMID1, ALDOA, TACC3, PRKCB,
AGPAT5, SEC24C, PRRC2A, SCAF1, PHRF1, TRAF4, ZNF777, PRPF6, IRF7, MS4A1, MOGS, PI4K2B, SLC12A8, SNRPA, GPR132, RPS26P8, HNRNPUL2-BSCL2, GAL3ST2, H3C1, ADCY3, LSP1, TMEM102, H4C2, SUPT5H, ARPC4-TTLL3

Transcription factor: HMX3 (H6 family homeobox 3)
